# metal ion transmembrane transporter activity (GO:0046873)

Organism: Caenorhabditis elegans
Source: WormEnrichr library Coexpression Predicted GO Molecular Function 2018
Set type: genes predicted for the term from their co-expression with genes already linked to it

Genes (165):
K12H4.7, Y32F6A.4, C04E12.4, asp-6, cpz-2, prdh-1, gcp-2.1, Y9C9A.16, xbp-1, F09G2.1, glc-1, cyp-34A9, Y92H12A.2, pept-2, twk-5, itr-1, Y105C5A.24, tbc-14, cest-13, camt-1, Y7A5A.1, slcf-1, sma-10, C31H5.6, vha-6,
bcmo-2, ZK1290.5, ugt-12, avr-15, ftn-1, cyp-33C9, kcc-1, pgp-11, txt-11, asp-3, sek-4, fut-1, asah-2, vglu-2, zmp-3, upb-1, haf-4, R02F2.8, glt-1, sulp-2, abt-4, pmt-1, F35F10.1, asah-1, pcp-1,
R11F4.1, K07E3.4, cyp-34A8, azin-1, gem-1, AC3.5, gon-2, csq-1, spl-3, alh-9, cest-1.2, fard-1, slc-9B.2, pbo-4, dhs-3, ads-1, best-15, cyp-34A2, saeg-1, ctsa-1.1, mrp-3, klp-4, nkb-3, F35C8.5, lin-18,
F56F10.1, gpi-1, K02F3.2, pgp-3, asm-3, pck-2, ubc-8, bcat-1, ace-2, ges-1, ipgm-1, mop-25.1, npr-28, fat-5, R07E3.1, acl-12, alh-11, kin-16, pezo-1, tps-2, nhx-8, mct-3, lgmn-1, tps-1, sulp-7,
catp-3, acl-7, msi-1, bar-1, pept-3, cest-26, srp-6, exc-15, ugt-41, comt-4, gba-1, acox-1.6, D2030.2, ztf-17, Y32F6A.5, eppl-1, swt-1, osm-11, cyp-33C3, scrm-1, glna-1, kcc-2, prk-1, zipt-2.1, Y51B9A.9,
cyp-33C8, dach-1, cyp-33C7, hmit-1.3, abt-2, asp-5, C38H2.2, fshr-1, fil-1, ugt-58, alh-8, fat-6, nhr-8, fbxl-1, glna-2, let-23, cpna-1, Y70G10A.3, gba-4, lipl-2, tbb-6, kdin-1, Y4C6B.2, Y47G6A.5, F11F1.1,
twk-34, nhx-4, best-21, fat-4, tat-2, dcar-1, twk-1, asm-2, ccch-1, kgb-2, fat-2, R08F11.1, best-5, ceeh-2, cyp-34A5
